TG(20:3n6/22:5(7Z,10Z,13Z,16Z,19Z)/20:3n6)
Homo sapiens, Harmonizome dataset HMDB Metabolites of Enzymes

Link: http://www.hmdb.ca/metabolites/HMDB53977
Set type: metabolite
Association: protein-metabolite associations by manual literature curation
Measurement: association by literature curation

Genes (34):
MOGAT3, LIPC, APOB, LIPF, P4HB, APOE, LPL, CD36, CPT2, PNLIPRP1, APOC3, APOA5, PNLIPRP2, DGAT2, CPT1A, CETP, LIPE, PNLIP, PNPLA3, MOGAT1, SLC27A1, LIPG, APOA1, CEL, APOA4,
CPT1B, MOGAT2, DGAT1, MGLL, LIPA, PLB1, PNPLA4, MTTP, CES1
